Gene set: PC(18:2(9Z,12Z)/22:5(4Z,7Z,10Z,13Z,16Z))
Species: Homo sapiens
Database: Harmonizome dataset HMDB Metabolites of Enzymes
Link: http://www.hmdb.ca/metabolites/HMDB08154
Set type: metabolite
Association: protein-metabolite associations by manual literature curation
Measurement: association by literature curation

Genes (77):
ATP8B1, SGMS2, PLA2G4A, PITPNM1, PLA2G4C, PLA2G2A, CHKA, SGMS1, LRAT, PLA2G15, BDH1, LPCAT1, CEPT1, PNPLA6, ATP8B4, PLA2G4E, LPCAT3, PLD2, ATP10B, PLD4, PLA2G3, PLA2G12B, PLA2G2C, PCYT1A, PLSCR5,
LYPLA1, PLD6, PEMT, ABCB4, ATP8B2, PEBP1, ATP11C, PLSCR2, PLSCR4, LYPLA2, PLTP, PLA2G6, PLD3, PLA2G4B, PITPNA, PLSCR3, PCYT1B, LPCAT2, ARFGAP1, PEBP4, CHPT1, PLA2G2E, PLA2G4F, APOA5, PLB1,
PLA2G5, PLSCR1, ATP9A, SCGB1A1, ATP8A1, MOGAT2, PITPNM3, PLA2G10, PLA2G12A, PITPNB, LCAT, ATP10D, ATP8B3, ATP11A, ATP11B, ATP10A, PITPNM2, PLA2G4D, PLD1, PCTP, PLA2G2D, PLCD3, PLA2G1B, PLA2G2F, ATP8A2,
PTDSS1, CLC
